Organism: Homo sapiens
Source: Enrichr library Rummagene signatures
Set type: gene sets mined from supplementary tables of open-access papers
Resource: https://rummagene.com/

Labelled down (126):
HADH, HSP90AB3P, SRRM1, KPNB1, CBX1, KIF22, SF3B4, ARID1A, POM121, PA2G4, POM121C, USP10, STMN1, PTMA, SLC19A1, NCAPD2, HDGF, GPS1, MCM3, EXOSC9, HNRNPU, TMEM97, MCM4, NASP, RCC1,
GNL2, HMGB1, MCM2, NPRL3, CHCHD4, TCOF1, ARHGDIA, EIF4G1, HMGA1, TFDP1, MCM5, MSH6, NUCKS1, ALYREF, ZNF142, SMPD4, USP22, SNRPA, HSP90AA4P, LRRC59, CNOT9, SART3, SFPQ, USP39, HNRNPM,
HSP90AA1, PARP1, RBM14-RBM4, ETV4, SKP2, CPSF6, MRPL4, KHSRP, TP53, HNRNPK, SMC4, WBP11, DUT, WDR76, UHRF1, TOP1, RFC4, CCNB1, PRRC2A, DNMT1, PTBP1, SKA3, DDX39A, PROSER1, RRP1,
CDC25A, LBR, PSIP1, TRA2B, CHAMP1, MMS22L, RRP1B, UBAP2L, SLBP, SCAF4, SSRP1, RBM14, ANP32B, TCERG1, CCT5, SMARCB1, LARP1, PCNA, SRSF1, MDC1, EWSR1, SMC1A, CAD, DCTPP1, DEK,
DIS3L, RBBP7, PPRC1, PNN, PSMD3, TFDP3, PRPF19, NUP188, DLAT, ILF3, POM121B, TEAD4, SRSF3, HSP90AB1, MRPL37, ILF2, RAD23A, GMPS, PTGES3, HCFC1, PRCC, MCMBP, SGTA, SF3B2, NSD2,
MPHOSPH9

Set: PMC6433297-pbio.3000178.s010.xlsx-Down In Quiescence-Gene Symbol
Study: PMC6433297
